Organism: Homo sapiens
Source: miEAA, NPInter mature

microRNAs (44):
hsa-miR-524-3p hsa-miR-181c-3p hsa-miR-513a-3p hsa-miR-1283 hsa-miR-4262 hsa-miR-33b-3p hsa-miR-4329 hsa-miR-520d-3p hsa-miR-4272 hsa-miR-30b-3p hsa-miR-548c-3p hsa-miR-628-3p hsa-miR-1265 hsa-miR-548x-3p hsa-miR-922 hsa-miR-3138 hsa-miR-181b-5p hsa-miR-889-3p hsa-miR-362-3p hsa-miR-4298 hsa-miR-196b-3p hsa-miR-670-3p hsa-miR-4282 hsa-miR-194-5p hsa-miR-486-3p
hsa-miR-33a-3p hsa-miR-1284 hsa-miR-181d-5p hsa-miR-103a-2-5p hsa-miR-519e-3p hsa-miR-21-3p hsa-miR-7-2-3p hsa-miR-664a-3p hsa-miR-802 hsa-miR-4260 hsa-miR-515-3p hsa-miR-224-3p hsa-miR-7-1-3p hsa-miR-3129-5p hsa-miR-300 hsa-miR-671-3p hsa-miR-381-3p hsa-miR-205-3p hsa-miR-181a-3p

microRNA set: RPRD1B
